Organism: Homo sapiens
Source: Rat Genome Database disease ontology annotations
Further genes annotated only to more specific terms: 1978
Evidence codes: EXP inferred from experiment; IAGP association of genotype and phenotype; ISO sequence orthology

Genes annotated directly (8):
- ABL1 (ABL proto-oncogene 1, non-receptor tyrosine kinase): EXP from CTD PMID:28288113
- EPAS1 (endothelial PAS domain protein 1): ISO PMID:14608355
- FOXC2 (forkhead box C2): EXP from CTD PMID:9106663
- POR (cytochrome p450 oxidoreductase): IAGP PMID:15793702
- RARG (retinoic acid receptor gamma): EXP from CTD PMID:9142499
- SKI (SKI proto-oncogene): EXP from CTD PMID:9284043
- TGFB2 (transforming growth factor beta 2): EXP from CTD PMID:9217007
- TMCO1 (transmembrane and coiled-coil domains 1): EXP from CTD PMID:20018682

Disease: Musculoskeletal Abnormalities
Congenital structural abnormalities and deformities of the musculoskeletal system.
Identifier: DOID:9005004
Synonyms: Musculoskeletal Abnormality
Parent terms: is a musculoskeletal system disease; is a Congenital Abnormalities
Child terms with annotated genes: campomelic dysplasia (1); ZTTK syndrome (1); acromesomelic dysplasia, Grebe type (1); CLOVES syndrome (3); Kleefstra syndrome 2 (1); laryngomalacia (69); arthrogryposis multiplex congenita (122); microcephaly, short stature, and limb abnormalities (1); Stolerman neurodevelopmental syndrome (2); Klippel-Feil syndrome (8); gastroschisis (11); synostosis (334); Hajdu-Cheney syndrome (3); Immunoskeletal Dysplasia with Neurodevelopmental Abnormalities (1); Cohen-Gibson Syndrome (1); Funnel Chest (131); Imagawa-Matsumoto Syndrome (1); NEUROFACIOSKELETAL SYNDROME WITH OR WITHOUT RENAL AGENESIS (1); OPHTHALMOPLEGIA, EXTERNAL, WITH RIB AND VERTEBRAL ANOMALIES (1); NEURODEVELOPMENTAL DISORDER WITH POOR GROWTH AND SKELETAL ANOMALIES (1); Tracheobronchomalacia (25); Intellectual Developmental Disorder with Nasal Speech, Dysmorphic Facies, and Variable Skeletal Anomalies (1); congenital heart defects and skeletal malformations syndrome (1); Pectus Carinatum (86); Sacral Agenesis with Vertebral Anomalies (1); NEURODEVELOPMENTAL DISORDER WITH HYPOTONIA, DYSMORPHIC FACIES, AND SKELETAL ANOMALIES, WITH OR WITHOUT SEIZURES (1); Congenital Hip Dislocation (112); Absent Patella (1); Congenital Limb Deformities (717); INTELLECTUAL DEVELOPMENTAL DISORDER WITH SHORT STATURE AND VARIABLE SKELETAL ANOMALIES (1); Steel Syndrome (1); NEURODEVELOPMENTAL DISORDER WITH NEUROMUSCULAR AND SKELETAL ABNORMALITIES (1); Craniofacial Abnormalities (1668); Short stature with nonspecific skeletal abnormalities (6)
